Glycosphingolipid biosynthesis
Mus musculus, Enrichr library KEGG 2019 Mouse

Set type: genes taking part in a curated pathway
Resource: https://www.kegg.jp/

Genes (45):
St8sia1 B3gnt3 St3gal5 Glb1 B3gnt5 Ggta1 Hexb Fut9 St6galnac6 B4galt4 St3gal4 St6galnac4 Fut2 St3gal6 B4galt2 St3gal3 Naga B3gnt2 Gla B3galt2 St6galnac5 B4galt3 B4galnt1 B4galt1 B3galnt1
St3gal1 Gbgt1 B3galt5 B3gnt4 Fut1 A3galt2 Fut4 St8sia5 Fut7 Gcnt2 St6galnac3 B3galt9 Abo St3gal2 Hexa A4galt B3galt1 Fut2b B3galt4 Slc33a1
